Transcription factor: SALL4 (spalt like transcription factor 4)
Species: Homo sapiens
Database: ChEA3 tissue library, adipose
Content: genes co-expressed with the factor in samples of this tissue

Co-expressed genes (300):
AGBL2, CFAP107, RP11-15G8.1, WBP2NL, CA14, TMEM239, NR6A1, TNFSF15, ZNF285, RBM22P2, RP1-34L19.1, LRRC19, RP11-548H18.2, ZNF492, LCA5L, FAM74A4, MKRN9P, POU2F3, SMIM18, RPS4XP13, UNC93B3, RP11-694O4.1, TNIP3, RP1-296G17.3, NIFKP4,
NOL4, AC012454.4, AKNAD1, EPHX4, AICDA, NKX3-1, C10orf67, ALG1L1P, RBFOX3, CCNB3P1, RP11-234A1.1, KB-1980E6.2, WI2-89927D4.1, AC074141.3, TAGLN2P1, GJA1P1, NLGN3, TUBBP2, TPT1P4, CRB1, RP11-567O18.1, CTB-60B18.10, MIP, AC140076.1, TPI1P1,
SLC18A1, TATDN2P3, MDGA2, MEIOSIN, RPL6P2, TNRC18P3, RP11-451G4.2, SUCLG2P4, ABC13-47656900H15.1, EEF1A1P33, Z69890.1, ABC7-42418200C9.1, RPS13P2, SLC13A1, DAW1, UBTFL11, NEUROD1, TBC1D3JP, SERBP1P5, BRD7P1, OR7E21P, SLC35G3, RPL7P10, RP11-603J24.7, AP000357.4,
RP4-673D20.6, MKI67P1, RP11-525E9.1, RP11-179A10.2, RP11-109N23.5, THRAP3P1, RP3-455H14.1, HTATSF1P1, STK33P1, RP3-347M6.2, RP11-349G13.3, OR7E55P, RP5-928E24.4, DNAJC19P1, MTRF1LP2, EEF1A1P31, RP11-375N9.2, SEC63P2, RPS7P1, HMGN1P30, PSMC1P2, KRTAP5-4, FTH1P11, CCNL2P1, PTGES3P3,
PHF5AP1, CH507-42P11.1, OR4F6, AP004289.2, RP11-159K7.1, OR7E148P, PRAMEF17, UBE2V1P9, CBX1P2, YBX2P1, AC083899.1, TUBBP1, PEAK3, AC008686.1, RP11-356C4.6, IL1RAPL1, CYP51A1P2, RP11-423E7.1, XKR4, OTUD4P1, STPG2, AANAT, RP11-47F1.1, RP11-680E19.1, LPAR3,
USP27X, RP11-72K17.1, AC009948.7, RP11-820K3.2, TAS2R3, RP11-571F15.3, CENPUP2, AC138517.6, FTOP1, NRBF2P5, TAT, NUCLEOLINP1, CTD-2017C7.3, RPL7P9, AOC1, RP1-179N16.3, TMEM121B, AC005752.10, RPL7P21, HNF4A, ZNF786, COL19A1, ADD2, RBMXP4, RP11-484L7.1,
GBA3, GP1BA, KRT18P5, BEND2, RP11-44F14.1, KCTD9P1, RP11-101E3.5, ATP8A2, FTH1P7, TPH1, CTD-2370N5.3, EEF1A1P25, PLD5, GCNT3, PRKCZ, BCORP1, OPRK1, HDAC1P2, SLC52A1, B4GALT1, NFE2L3P1, LIN52, BIRC7, CTD-2521M24.13, WIPF3,
SERAC1, AC004076.9, ATP2C2, TFAP2B, DLGAP1, SERPIND1, FBXO36, PABPC1L2A, SYCP3, RNF39, MARVELD2, MTCO3P11, B3GALT1, MYH7B, SLC36A2, RP11-542C16.2, CADPS, TTC39C, MIR9-1HG, TMEM105, NDE1, STXBP4, ZNF483, KCTD4, HMGN2P3,
ARHGAP44, AUNIP, LGMNP1, PPIL6, DPP6, RP11-270M14.1, PPIAL4G, PCSK2, MIA2, CCR4, PRKAA2, GDAP1L1, MMACHC, CACNA1A, BTNL8, SLC26A4, MYO15A, RSKR, KIF3B, RP11-756P10.3, FAM186B, MSX1, TMEM266, BTBD9, SAMD12,
ZNF200, EFR3B, VMAC, DDX11L9, SLC25A48, EMX2, CACNA1E, MIX23, GPATCH2, ZNF625, CD3G, STK31, CDKL1, LRRC37A, PSMC1P10, PCDH15, GPR83, CIMIP2A, FBXO24, BPNT1, RNASEH2B, PGBD4, DSTNP1, SLC30A7, KCNMB1,
ZSWIM1, FGF8, GPR157, EEF1A1P11, CDKL4, ARGFXP1, RP11-38O23.4, RP11-553P9.1, MIMS1, ZNF280B, RPS6KA6, DPF3, KCNJ15, VRK3, AGAP14P, PTGIR, PIP5KL1, CNNM2, TRIM72, SCRG1, STAG2, SLC60A2P1, DR1, LANCL3, TIMM50,
CFAP157, KCNJ3, INTS6, TTC39B, DPY19L2P3, ETFBKMT, TBC1D7, ZNF876P, C17orf67, HSPA1B, SH3TC2, TRIM59, SFI1, RP11-147I3.1, SULT1A1, CYCSP35, ALG14, SRGAP2B, PPM1N, SKA1, FANCD2, SLX4IP, MTRNR2L7, METTL2A, ATP1A4
